Curated Gene Ontology annotations of one organism
Evidence codes: ISS sequence or structural similarity

mitochondrial inner membrane (cellular component, GO:0005743)
- mt-cyb (Cytochrome b): located in, ISS

Organism: Nannacara anomala
